# GO0051233 spindle midzone

Organism: Homo sapiens
Source: miEAA, miRWalk GO mature

microRNAs (39):
hsa-miR-29c-3p, hsa-miR-103a-3p, hsa-miR-877-5p, hsa-miR-137-3p, hsa-miR-331-3p, hsa-miR-193b-3p, hsa-miR-148b-3p, hsa-miR-192-5p, hsa-let-7b-5p, hsa-miR-224-5p, hsa-miR-501-5p, hsa-miR-185-5p, hsa-miR-361-3p, hsa-miR-874-3p, hsa-miR-29b-3p, hsa-miR-216a-5p, hsa-miR-615-3p, hsa-miR-26a-5p, hsa-miR-22-3p, hsa-miR-608, hsa-miR-106b-5p, hsa-miR-1-3p, hsa-miR-93-3p, hsa-miR-186-5p, hsa-miR-375-3p,
hsa-miR-16-5p, hsa-miR-155-5p, hsa-miR-100-5p, hsa-miR-484, hsa-miR-26b-5p, hsa-miR-195-5p, hsa-miR-221-3p, hsa-miR-142-3p, hsa-miR-29a-3p, hsa-let-7e-5p, hsa-miR-330-3p, hsa-miR-28-5p, hsa-miR-92a-1-5p, hsa-miR-215-5p
